# Regulation of Mitotic Cell Cycle Phase Transition (GO:1901990)

Organism: Homo sapiens
Source: Enrichr library GO Biological Process 2026
Set type: genes annotated to a Gene Ontology biological process
Resource: http://www.geneontology.org/

Genes (100):
DPF3, PSMB4, SMARCA2, ARID1A, PPP1R9B, PSME3, CDC6, RGCC, MARK3, SMARCD1, ARID1B, PSME1, CDKN1B, NEK6, ACTB, PSME2, PSMA2, PSMA5, SMARCE1, CDC14A, PSMB2, ZW10, SMARCD2, ERCC2, CCNH,
CENPF, SMARCD3, KLF11, RIOK2, PSMA1, DDB1, TFAP4, PKD1, AMBRA1, CDKN1A, MNAT1, SMARCB1, KLHL18, CDC14C, ARID2, BCL7B, BCL7C, PSMB1, TMEM14B, PSMA6, CDC23, E2F1, PTPN6, ID2, PHF10,
SMARCA4, CDK7, CUL3, PSMB3, PLK5, CDKN2C, PSMB6, TM4SF5, PPP2CA, ACTL6B, ZFP36L2, ERCC3, PSMA7, INO80, BCL7A, TCF3, UBD, AURKA, KNTC1, ACTL6A, HECW2, APPL1, PLK1, KIF14, APPL2,
NEK11, BRD7, DPF1, DPF2, ANLN, SIRT2, CDKN2D, KCNH5, CDKN2A, SMARCC2, PSMA4, PSMA3, PSMB7, NPM2, PBRM1, MAD2L1BP, SMARCC1, ZFP36L1, PSMB5, MAP3K20, CDC14B, CDKN2B, UBE2C, CENPE, XPC
